Organism: Homo sapiens
Source: ChEA3 tissue library, hematopoietic
Content: genes co-expressed with the factor in samples of this tissue

Co-expressed genes (300):
UBE2Q2P12, RP11-64B16.2, CPEB3, CPT2, LRRN3, CHADL, AC007322.1, PCK2, CLP1, NDUFA9P1, RIC8A, RP11-792A8.3, HNRNPA1P49, MBOAT4, CTB-31N19.2, OR7E28P, HEG1, ZNF233, CEL, TDRD6, CLPX, GALNTL6, RP11-23J9.6, UBE2Q2P16, CCDC15,
RPS18P9, ITFG2, AC004938.5, MAP2K1P1, UBE2Q2P6, NEFH, RP1-228P16.7, SERPIND1, MAST3, CREB3, AL161905.1, ZNF827, RP11-74D3.2, RP11-644F5.10, FAM32A, TEKT5, HNRNPA1P76, COMMD7, AC004019.10, HNRNPA1P43, DNAJC16, ZNF211, AC010900.2, LAGE3, CTD-2509G16.1,
RP11-397G5.2, CTC-534B23.1, JADE1, ANOS2P, RP11-1021N1.1, RP5-966M1.7, RP11-145E5.5, CINP, RDH5, TMEM87A, AC016894.1, PIK3R6, MEIS1, FOLR1, SERHL2, OR11I1P, RPL7L1P1, TSACC, WDR72, OR2Z1, PHKB, SYNJ2BP-COX16, ZNF652, RPS23P2, ARL6IP1P1,
ANKRD18CP, TSEN34, ZNF331, SH3GL3, GDNF, ACR, NUP54, RP3-486I3.4, MYBPC3, CLDN10, RP11-141C7.2, SLC48A1, PEX2, KXD1, KIF5A, CCR10, KCNN2, PIGFP2, EEF1AKMT3, FBXL4, DDX42, RP11-690G19.4, C1RL, PEBP1P3, NR2C2AP,
RP11-159D12.5, NFYAP1, TMEM69, VWDE, LRMDA, WIF1, CIP2A, DNM1P51, GABRR1, TAS2R13, EEF1B2P3, DDX47, GRK7, RPS4XP19, NAT16, SLC2A13, AC000089.3, DACH2, ECHDC3, AC006011.4, IQCN, RETREG2, LIPE, PCMT1, IARS1,
RP11-163G10.2, NR6A1, WRNIP1, DPF2, RP11-815N9.2, KCNC4, DAXX, FBXO17, AGO1, ZSWIM8, RP11-188C12.2, ARFGEF1, ERG, ODAD4, OSGEP, HNRNPH1P1, AUTS2, ZNF630, AC009474.2, HSPE1-MOB4, RP11-109N23.5, RWDD2B, DCAF4L1, FHIP2A, CAPN2,
RBM19, BMERB1, BTF3P8, C20orf144, RP11-460G11.2, RP11-1166P10.6, RP3-382I10.7, ZNF608, COG6, CTD-2313D3.1, RP11-130L8.3, ZNF663P, RP11-883G10.1, TRIM5, CTD-3214H19.12, FOXK2, BOLA2P2, NUDT18, RP11-113A11.1, TCTA, FAM181B, AC005822.1, HAS2, RPS20P10, RAB3GAP2,
TAB1, GLYATL1, B3GALNT2, ANKRD20A5P, AC025750.5, RPL36AP40, AGK, BTF3P9, ERP29, EFHC2, DVL2, CTD-2161E19.1, ACACA, CLIC6, PABPC1, ADI1, PAQR7, MEI4, RPSAP45, SRGAP2, SELENOW, FTH1P12, TRIOBP, PCDHGA4, TBC1D7,
UBE2E3, INTS4P1, CGGBP1, CTD-2301A4.3, C4orf17, AC009022.1, SIVA1, WDR43, PREX2, CBX3P2, SSBP2, SCG3, AC069542.1, FTCD, RPS12P23, LRRC7, L3MBTL3, MORC2, GASK1B, FTH1P1, RP11-550F7.1, C11orf52, KDM5A, KRTAP5-7, HERC2P4,
ABHD10, POP4, RPEL1, ANAPC13, RPL23AP75, BPIFB1, SAXO5, XBP1, AKAP10, DDB2, DPP10, RPL7AP8, TUBB4A, RPL21P42, MRPL49P1, ZBTB22, AKR1C2, RPS15AP17, LRRC37A4P, ATP6V0E1, FLII, APOL4, ZNF626, CENPV, SETMAR,
RP11-632C17__A.1, CAP1, CDC50B, ABLIM2, SH2D4A, NIT2, RP11-231P20.6, AKIP1, WDR93, CACNA1F, RP11-526A4.1, RP11-465B22.3, SEMA4D, SPDYA, ACSF3, SCARF1, NCCRP1, IL21R, OPRM1, WDR44, RP11-507M3.1, FAM197Y9, U2AF1, PITPNM3, MTHFD2L,
WDR11, ZNF672, DCHS1, PLA2G10, DHRS7, IQCF3, HARS1, BBLN, ALDH16A1, RPLP0P2, TMEM43, CKLF, IVD, CTD-2299E8.1, XRCC1, TSPAN6, ZNF19, EFCAB14, SARDH, THAP7, LY75, ZNF468, FAM3B, MIER2, RPL21P111

Transcription factor: TIGD4 (tigger transposable element derived 4)
